# JARID2 (jumonji and AT-rich interaction domain containing 2) (part 2 of 2)

Organism: Homo sapiens
Source: GTRD 20.06
Method: at least one ChIP-seq meta-cluster of the factor in the promoter, -1000 to +100 bp from the transcription start site

Bound genes, continued:
G0S2 GAB3 GABBR2 GABRA2 GABRA4 GABRA5 GABRB1 GABRB2 GABRB3 GABRD GABRG3 GAD1 GAD2 GADL1 GALNT1 GALNT10 GALNT14 GALNT16 GALNT18 GALNT7 GALNT9 GALNTL6 GALR1 GALR2 GAREM2
GAS1RR GAS2 GAS5 GAS6 GAS6-DT GAS7 GASK1A GATA2 GATA3 GATA3-AS1 GATA4 GATA5 GATA6 GATA6-AS1 GATAD2A GATM GBX1 GBX2 GBX2-AS1 GCA GCGR GCLM GCM2 GCNT1 GCOM1
GDA GDF10 GDF6 GDF7 GDNF GDPD5 GEM GFAP GFI1 GFOD1 GFPT2 GFRA1 GFRA2 GFRA3 GFY GGACT GGCT GGCTP1 GGH GGT7 GGTA1 GHR GHSR GIPC1 GIPR
GIT2 GJA3 GJA4 GJB2 GJB3 GJB6 GJC1 GJD2 GJD2-DT GKAP1 GLDN GLIPR2 GLIS1 GLIS2 GLIS3 GLMN GLP1R GLRA1 GLRB GLRX GLS GLT8D2 GLUD1P3 GLUD2 GLUL
GLYATL1 GMDS GMNC GMNN GNA14 GNAL GNAQ GNAS GNAS-AS1 GNAZ GNB4 GOLGA8A GON7 GP1BB GPAT3 GPATCH11 GPC1 GPC1-AS1 GPC3 GPER1 GPHRB GPM6A GPR101 GPR12 GPR132
GPR137B GPR137C GPR139 GPR143 GPR150 GPR153 GPR156 GPR158 GPR158-AS1 GPR160 GPR161 GPR162 GPR176 GPR176-DT GPR180 GPR199P GPR26 GPR27 GPR37 GPR39 GPR4 GPR50 GPR50-AS1 GPR83 GPR85
GPRASP2 GPRC5C GPRIN3 GPSM2 GRAMD1B GRAMD2A GRAMD2B GRAMD4 GRB10 GREB1L GREB1L-DT GREM1 GREM1-AS1 GREM2 GRHL1 GRHL2 GRHL2-DT GRHL3 GRIA2 GRIA4 GRID1 GRIFIN GRIK1 GRIK3 GRIK5
GRIN1 GRIN2A GRIN2B GRIN2C GRIN3B GRK3 GRK3-AS1 GRK6 GRM2 GRM5 GRM6 GRM7 GRM8 GRP GRPEL1 GSAP GSC2 GSDME GSE1 GSG1L GSN GSTK1 GSTM4 GSX1 GSX2
GTF2H2C GUCY1A1 GUCY1A2 GUCY1B1 GUSBP5 GVQW3 GXYLT1 GXYLT2 GYG1 H2AC10P H2AC17 H2AC7 H2BC11 H2BC17 H2BC7 H3C12 H3P20 H4C11 H4C12 H4C13 H4C16 H4C3 H4C5 H4C8 HAAO
HACD2 HACD4 HAGH HAGLR HAND1 HAND2 HAND2-AS1 HAPLN4 HAPSTR1 HAPSTR2 HAR1B HAS1 HBA1 HBM HBQ1 HCG9 HCN4 HCRTR1 HDAC4 HDAC4-AS1 HDAC7 HDAC9 HECW2 HEG1 HELT
HEMK2 HENMT1 HERC1 HERC3 HERC5 HES2 HES4 HES5 HES7 HESX1 HEXB HEXD HEY1 HHAT HHEX HHIP HHIP-AS1 HHIPL1 HIBCH HIC1 HID1 HIVEP1 HLA-B HLA-F HLA-G
HLA-J HLA-V HLCS HLF HLX HLX-AS1 HMBOX1 HMG20A HMGA2 HMGB1 HMGB3 HMGCR HMMR HMSD HMX1 HMX2 HMX3 HNF1B HNF4G HOMER3 HOMEZ HOOK2 HOPX HOTAIR HOTAIRM1
HOXA-AS3 HOXA1 HOXA10 HOXA10-AS HOXA10-HOXA9 HOXA11 HOXA11-AS HOXA13 HOXA2 HOXA3 HOXA4 HOXA5 HOXA6 HOXA7 HOXA9 HOXB-AS1 HOXB-AS3 HOXB-AS4 HOXB1 HOXB13 HOXB2 HOXB3 HOXB4 HOXB5 HOXB6
HOXB7 HOXB8 HOXB9 HOXC-AS1 HOXC-AS2 HOXC10 HOXC11 HOXC12 HOXC13 HOXC13-AS HOXC4 HOXC6 HOXC8 HOXC9 HOXD1 HOXD10 HOXD11 HOXD12 HOXD13 HOXD3 HOXD4 HOXD8 HOXD9 HPCA HPCAL4
HPGD HPSE HPSE2 HR HRH1 HRK HS3ST1 HS3ST2 HS3ST4 HS3ST5 HS3ST6 HS6ST3 HSD11B1-AS1 HSD11B2 HSD17B1 HSD52 HSF4 HSPA12A HSPA12A-AS1 HSPA4L HSPA6 HSPA7 HSPBP1 HTR1B HTR2C
HTR4 HTR6 HTR7 HTRA1 HTRA3 HUNK HYKK HYMAI ICA1L ICAM1 ICAM4-AS1 ICAM5 ID2 ID2-AS1 IDE IDH1 IDH1-AS1 IDH3B IDI1 IDS IDUA IFFO2 IFIH1 IFITM10 IFRD1
IFT43 IFT56 IFT80 IGDCC3 IGDCC4 IGF2 IGF2-AS IGFBP1 IGFBP3 IGFBP5 IGFBP7 IGFBPL1 IGFL4 IGHMBP2 IGLV1-40 IGLV1-51 IGLV3-32 IGLV4-69 IGLV6-57 IGLV9-49 IGLVV-66 IGSF21 IGSF9B IHH IKZF1
IKZF3 IKZF4 IL11 IL12A-AS1 IL12B IL12RB2 IL13 IL15 IL15RA IL17B IL17D IL17RD IL18R1 IL1R1 IL1RAP IL20RA IL36R IL5 IL6 IL6R IL7 ILDR2 IMPDH1 IMPG1 INAFM2
INGX INHBA INHBB INKA2 INO80C INPP1 INPP4B INPP5A INSC INSM1 INSM2 INSRR INSYN1 INSYN2A INSYN2B INTS12 INTS14 INTS2 INTS6 INTS6-AS1 INTU IQSEC1 IRAK2 IRAK3 IRF4
IRF5 IRF8 IRX1 IRX3 IRX4 IRX4-DT IRX5 IRX6 ISG15 ISG20L2 ISL1 ISL2 ISLR2 ISLR2-AS1 ISM1 ISM2 ISOC1 ITGA1 ITGA11 ITGA2 ITGA3 ITGA4 ITGA5 ITGA9 ITGA9-AS1
ITGAE ITGB1 ITGB1-DT ITGB1BP1 ITGB2 ITGB3 ITGB4 ITGB7 ITGB8 ITGB8-AS1 ITIH5 ITM2A ITPKA ITPKB ITPR2 ITPR3 ITPRIPL1 ITPRIPL2 ITSN2 JAG2 JAKMIP1-DT JAM3 JARID2 JAZF1 JDP2
JHY JPH4 JPX KANK1 KANK3 KANK4 KAT2B KAT6B KAZALD1 KAZN KBTBD11 KBTBD11-AS1 KBTBD12 KCMF1 KCNA1 KCNA2 KCNA3 KCNA4 KCNA5 KCNAB1 KCNB1 KCNC1 KCNC2 KCNC4 KCNC4-DT
KCND3 KCNF1 KCNG1 KCNH1 KCNH3 KCNH5 KCNH8 KCNIP1 KCNIP3 KCNIP4 KCNJ10 KCNJ2 KCNJ3 KCNJ4 KCNJ5 KCNJ5-AS1 KCNK10 KCNK13 KCNK15 KCNK2 KCNK4 KCNK4-CATSPERZ KCNK6 KCNK9 KCNMA1
KCNN1 KCNQ1 KCNQ1DN KCNQ2 KCNQ3 KCNQ4 KCNQ5 KCNS1 KCNS2 KCNT1 KCNV1 KCP KCTD1 KCTD12 KCTD14 KCTD16 KCTD21-AS1 KCTD8 KCTD9 KDELR3 KDM7A KDR KHDC1 KIAA0040 KIAA0319
KIAA0319L KIAA1143 KIAA1191P2 KIAA1217 KIAA1549 KIAA1586 KIAA1614 KIAA1958 KIF12 KIF15 KIF17 KIF19 KIF1B KIF26A KIF26B KIF3A KIFBP KIFC3 KIRREL3 KIRREL3-AS3 KISS1R KITLG KL KLF13 KLF14
KLF2 KLF2-DT KLF3 KLF4 KLF5 KLF7 KLHDC1 KLHDC8A KLHL14 KLHL2 KLHL29 KLHL35 KLHL9 KLK10 KMT2C KMT5A KMT5AP2 KNSTRN KPNA2 KPNA4 KRABD2 KRABD3 KRT7 KRT72 KRT73-AS1
KRT8 KRT87P KRTAP5-5 KRTAP5-AS1 KY L3MBTL4 LACC1 LAD1 LAMA3 LAMB1 LAMC2 LAMP3 LAMP5-AS1 LARP1 LARP1B LARP7 LAYN LBH LBHD2 LBX1 LBX1-AS1 LBX2 LBX2-AS1 LCMT1 LCORL
LDAH LDLRAD3 LDLRAD4 LEF1 LEF1-AS1 LEFTY1 LEKR1 LEPR LETM1 LETM2 LETR1 LFNG LGALS1 LGALS3 LGI2 LGI3 LGR5 LGR6 LHB LHCGR LHFPL3 LHFPL6 LHX1 LHX1-DT LHX2
LHX3 LHX4 LHX5 LHX6 LHX8 LHX9 LIFR LIFR-AS1 LIG4 LIMCH1 LIMD1 LIMS2 LIN7B LIN9 LINC00028 LINC00229 LINC00237 LINC00261 LINC00327 LINC00339 LINC00391 LINC00472 LINC00473 LINC00485 LINC00543
LINC00602 LINC00682 LINC00853 LINC00886 LINC00904 LINC00937 LINC01003 LINC01018 LINC01044 LINC01082 LINC01097 LINC01116 LINC01117 LINC01124 LINC01128 LINC01133 LINC01140 LINC01143 LINC01152 LINC01159 LINC01194 LINC01201 LINC01210 LINC01231 LINC01260
LINC01285 LINC01305 LINC01322 LINC01336 LINC01359 LINC01391 LINC01410 LINC01414 LINC01426 LINC01551 LINC01586 LINC01607 LINC01635 LINC01686 LINC01726 LINC01750 LINC01779 LINC01815 LINC01833 LINC01956 LINC02011 LINC02028 LINC02043 LINC02179 LINC02236
LINC02249 LINC02381 LINC02408 LINC02572 LINC02587 LINC02593 LINC02609 LINC02674 LINC02762 LINC02774 LINC02777 LINC02798 LINC02875 LINC02980 LINC02983 LINC03009 LINC03025 LINC03053 LINC03057 LINC03126 LINC03234 LINGO1 LIPA LIPG LIPT2
LMBR1 LMF1 LMNB1 LMNB1-DT LMNTD2 LMO1 LMO2 LMO3 LMO4 LMO7 LMO7-AS1 LMX1A LMX1B LMX1B-DT LNCATV LNCTAM34A LNPEP LOC100128093 LOC100128833 LOC100129434 LOC100288073 LOC100288172 LOC100419928 LOC100422398 LOC100422497
LOC100422519 LOC101927609 LOC101928380 LOC101928782 LOC101928796 LOC101929021 LOC101929073 LOC101929270 LOC101929536 LOC101929538 LOC101929657 LOC102546299 LOC105369147 LOC105369885 LOC105370455 LOC105371240 LOC105372558 LOC105372969 LOC105374655 LOC105376060 LOC105376805 LOC105377155 LOC105378933 LOC107984399 LOC107984851
LOC107985101 LOC107985532 LOC112268270 LOC124900193 LOC124900217 LOC124902568 LOC124902860 LOC124903398 LOC124903629 LOC124903852 LOC124903931 LOC124904072 LOC124904544 LOC124904640 LOC124904890 LOC124905176 LOC124905258 LOC124905951 LOC124907890 LOC127814295 LOC284788 LOC389199 LOC400026 LOC400622 LOC401442
LOC646548 LOC729732 LOC780529 LONP1 LONRF3 LOX LOXL1-AS1 LOXL4 LPAR1 LPCAT1 LPGAT1 LPGAT1-AS1 LPIN2 LPIN3 LPO LRAT LRATD1 LRATD2 LRCH1 LRFN2 LRFN5 LRIG3 LRIG3-DT LRMDA LRP12
LRP2 LRP2BP LRP3 LRRC10B LRRC24 LRRC28 LRRC37A11P LRRC37A5P LRRC37A6P LRRC3B LRRC4 LRRC7 LRRC71 LRRC78P LRRC8C LRRC8C-DT LRRC8E LRRFIP1 LRRK1 LRRK2 LRRN2 LRRTM1 LSAMP LSM3 LSM5
LSS LTBP2 LTBP3 LUC7L LUC7L3 LURAP1L LUZP1 LUZP2 LVRN LXN LY6H LY75 LYNX1 LYPD1 LYPD6B LYST LZIC LZTS1 M1AP MAB21L1 MAD2L2 MAEA MAEL MAF MAFA
MAFB MAGI2 MAGI2-AS3 MAL MAL2 MALL MAML3 MAMLD1 MAN1A1 MAN1A2 MAN1C1 MAN2A2 MANEAL MANSC1 MAP2K5 MAP3K10 MAP3K11 MAP3K15 MAP3K5 MAP4K4 MAP6 MAP7D2 MAPK11 MAPK12 MAPK13
MAPK4 MAPK8 MAPK8IP2 MAPKBP1 MAPRE2 MAPT MAPT-IT1 MARCHF1 MARCHF11 MARCHF9 MARF1 MARK1 MARS1 MARS2 MAST4 MAT2B MATCAP2 MATK MBL1P MBNL1 MBNL3 MBP MBTPS2 MC5R MCAM
MCCC1 MCF2 MCF2L2P1 MCHR2-AS1 MCIDAS MCM3AP-AS1 MCMDC2 MCOLN2 MCOLN3 MCTP1 MCTP2 MDFI MDFIC MDGA1 MDGA2 MDS2 ME2 ME3 MECOM MED13L MED15 MED17 MEDAG MEF2C MEF2C-AS1
MEF2C-AS2 MEGF11 MEGF9 MEIOC MEIS1 MEIS1-AS2 MEIS2 MEIS3P2 MELTF MELTF-AS1 MEMO1 MEOX2 MESP2 MEST METAP1 METRN METRNL METTL24 METTL8 MEX3C MFSD1 MFSD11 MFSD2B MFSD6 MGA
MGARP MGAT3 MGAT4A MGAT4D MGAT5B MGC12916 MGLL MGMT MIA2 MIA2-AS1 MICAL1 MICAL3 MICB MID2 MIDEAS MIDEAS-AS1 MIGA1 MINAR1 MIOS MIR100HG MIR10B MIR124-2 MIR124-2HG MIR124-3 MIR1258
MIR129-2 MIR132 MIR137HG MIR152 MIR153-1 MIR193A MIR196A1 MIR196A2 MIR203A MIR2113HG MIR212 MIR219A2HG MIR219B MIR3131 MIR3142HG MIR3166 MIR3185 MIR320A MIR34AHG MIR34B MIR34C MIR3613 MIR3621 MIR3659HG MIR3663
MIR3663HG MIR3665 MIR375 MIR378D2HG MIR3936HG MIR3939 MIR4281 MIR4470 MIR4488 MIR4497 MIR4505 MIR4525 MIR4634 MIR4740 MIR4783 MIR503 MIR5689HG MIR5691 MIR5708 MIR6068 MIR6090 MIR615 MIR6720 MIR6891 MIR8052
MIR9-1 MIR9-1HG MIR9-3HG MIR933 MIS12 MIXL1 MKI67 MKKS MKLN1-AS MKNK1 MKNK2 MKRN2 MKX MLF1 MLF1-DT MLLT3 MLLT6 MLNR MLPH MLXIPL MMACHC MMP2 MMP23B MMP25 MMP28
MMS22L MN1 MNAT1 MND1 MNX1 MNX1-AS2 MOCOS MOGAT1 MORF4L2 MOSMO MOV10L1 MOXD1 MPC1 MPHOSPH6 MPP1 MREG MRGBP MROH1 MRPL21 MRPL44 MSC MSC-AS1 MSH3 MSI1 MSI2
MSL3 MSRB1 MSRB3 MSX1 MSX2 MT1A MT1E MT1F MT1G MT1H MT1JP MT1M MT1X MT2A MT3 MTARC2 MTCH2 MTCL1 MTCP1 MTERF1 MTFMT MTG2 MTHFR MTHFS MTMR9
MTNR1A MTNR1B MTSS1 MTURN MTUS2 MTX2 MX1 MXI1 MXRA8 MYBL1 MYF5 MYH11 MYL3 MYO10 MYO1D MYO3A MYO5B MYO6 MYO7A MYOCD MYOD1 MYOF MYOZ3 MYRF MYRIP
MYZAP NAA50P2 NAAA NAALAD2 NAB1P1 NACC2 NAE1 NAGS NALCN NANOS1 NANOS3 NANP NAPEPLD NAT16 NAV1 NAV2 NBEA NBEAL1 NBPF1 NBPF12 NBPF26 NBPF9 NCAM1-AS2 NCAM2 NCAN
NCAPD3 NCDN NCEH1 NCK2 NCKAP5 NCOA1 NCOA7 NCR3LG1 NDE1 NDFIP2 NDFIP2-AS1 NDNF NDRG1 NDRG4 NDST3 NDUFA13 NDUFC1 NEBL NECAB1 NEFH NEFL NEFM NEK11 NEK3 NELFA
NELL1 NELL2 NEO1 NETO1 NEUID NEURL3 NEUROD1 NEUROD2 NEUROG2 NEUROG2-AS1 NEUROG3 NFATC1 NFATC2 NFE2L2 NFIA NFIB NFIC NFIL3 NFIX NFKB1 NFKBIZ NGEF NGFR NHLRC1 NHLRC2
NHLRC3 NHSL1 NHSL3 NICOL1 NID2 NIN NIPA1 NIPAL2 NIPAL4 NIT2 NKAIN2 NKAIN3 NKAIN4 NKAPD1 NKAPL NKD2 NKIRAS1 NKX1-1 NKX2-1 NKX2-2 NKX2-4 NKX2-5 NKX2-6 NKX2-8 NKX3-1
NKX3-2 NKX6-1 NKX6-2 NLGN1 NLRC5 NMD3 NME9 NMNAT1 NMRK1 NMRK2 NMU NOD2 NOG NOL3 NOL4 NOL4L NOP56 NOS1 NOTO NOTUM NOX4 NPAS1 NPAS2 NPAS3 NPAS4
NPFFR1 NPHS1 NPHS2 NPIPB2 NPL NPM2 NPNT NPR3 NPTX1 NPTXR NPY NPY1R NPY2R NPY5R NR0B1 NR1H3 NR2E1 NR2F1 NR2F1-AS1 NR2F2 NR2F2-AS1 NR3C1 NR3C2 NR4A1 NR4A2
NR4A3 NR5A2 NRBP2 NRCAM NRG1 NRG2 NRG3 NRGN NRIP2 NRIP3 NRIP3-DT NRK NRN1 NRP1 NRP2 NRXN1 NRXN2 NSD2 NSG1 NSG2 NSMAF NSMCE4A NSUN2 NT5C1A NT5E
NT5M NTF3 NTM NTMT1 NTN1 NTN4 NTNG2 NTRK1 NTRK2 NTSR1 NTSR2 NUB1 NUCB2 NUDC NUDCD2 NUDT17 NUDT19 NUF2 NUP153 NWD2 NXN NXNL2 NXPH1 NXPH2 NXPH4
OAF OAT OCA2 ODAD2 ODC1 OGFOD3 OGFRL1 OIP5 OLA1 OLFM3 OLFML2A OLFML2B OLIG1 OLIG3 ONECUT1 ONECUT2 OPA1 OPCML OPRD1 OPRK1 OPRL1 OSBP2 OSBPL1A OSBPL3 OSBPL5
OSBPL6 OSMR OSR1 OSR2 OSTC OSTF1 OSTM1 OSTM1-AS1 OTOP1 OTOP2 OTOP3 OTP OTUB2 OTUD1 OTULIN OTULIN-DT OTX1 OTX2 OTX2-AS1 OVOL1 OXCT2 OXCT2P1 OXGR1 OXTR P2RX2
P2RX5 P2RX5-TAX1BP3 P2RY2 P2RY6 P3H2-AS1 P3H3 P4HA2 P4HB PABPC1L2A PABPC4 PABPC4L PACC1 PACSIN1 PADI2 PAFAH1B1 PAH PAK6-AS1 PALLD PALM2 PALM2AKAP2 PALM3 PALS1 PALS2 PAM PAOX
PAPLN PAPOLA PAPSS2 PAQR3 PAQR5-DT PAQR9 PAQR9-AS1 PARD3B PARP12 PARP14 PARP16 PARVB PATL1-DT PAX1 PAX2 PAX3 PAX5 PAX6 PAX7 PAX8 PAX9 PBX3 PC PCAT7 PCBD1
PCBP1-AS1 PCDH1 PCDH10 PCDH15 PCDH17 PCDH19 PCDH7 PCDH9 PCDHAC1 PCDHGB6 PCDHGB7 PCED1A PCGF5 PCID2 PCNX2 PCSK1 PCSK1N PCSK2 PCSK4 PCSK6 PDCD6IPP2 PDE1B PDE1C PDE2A PDE2A-AS1
PDE3A PDE3B PDE4B PDE4D PDE4D-AS1 PDE8A PDE8B PDGFA PDGFB PDGFC PDGFRA PDHX PDIA5 PDIA6 PDIK1L PDK3 PDLIM2 PDP1 PDX1 PDZD2 PDZD7 PDZD8 PDZD9 PDZRN3 PDZRN4
PEAK3 PEAR1 PELO PELP1 PENK PENK-AS1 PEX11G PEX5L PFKFB2 PFKFB3 PFKFB4 PFKM PFKP PFN4 PGAM1P5 PGAP4 PGBD5 PGCKA1 PGD PGM2 PGM3 PGM5 PGM5P2 PGM5P3-AS1 PGPEP1L
PGR PHACTR2 PHACTR3 PHAX PHC2 PHF10 PHF2 PHF20L1 PHF24 PHLDA2 PHLDB1 PHOSPHO1 PHOX2A PHOX2B PHOX2B-AS1 PHYH PHYHIPL PIANP PID1 PIDD1 PIEZO1 PIEZO2 PIGB PIGBOS1 PIGH
PIGL PIGP PIGQ PIGZ PIH1D2 PIK3AP1 PIK3IP1 PIK3R1 PIP4K2C PIP4P2 PIP5K1B PIP5KL1 PITPNM2 PITPNM3 PITX1 PITX1-AS1 PITX2 PITX3 PIWIL4 PIWIL4-AS1 PKDCC PKDREJ PKHD1L1 PKIA PKNOX2-DT
PLA2G12A PLA2G4D PLA2G7 PLAC8 PLAC9 PLAC9P1 PLAGL1 PLAUR PLCB2 PLCD1 PLCL2 PLCXD3 PLD1 PLD5 PLEC PLEK2 PLEKHA1 PLEKHA6 PLEKHA7 PLEKHA8 PLEKHD1 PLEKHG1 PLEKHG5 PLEKHH1 PLEKHO1
PLK5 PLPP4 PLPPR1 PLPPR4 PLPPR5 PLSCR1 PLSCR4 PLXDC1 PLXNA2 PLXNA3 PLXNA4 PLXNC1 PM20D2 PMP22 PNMA2 PNMA3 PNMT PNPLA3 PNRC1 PODN PODXL2 POFUT2 POGK POGLUT2 POLD3
POLDIP3 POLE POLE2 POLM POLR1C POLR3B POLR3D POLR3K POM121L2 POMC POMGNT2 POMP POPDC1 POPDC1-AS1 POU2AF3 POU2F2 POU2F3 POU3F1 POU3F2 POU3F3 POU4F1 POU4F2 POU4F3 PP12613 PPARA
PPARG PPFIA2 PPFIA3 PPFIA4 PPHLN1 PPIC PPIE PPIH PPM1F PPM1G PPM1L PPM1M PPP1R13B PPP1R13B-DT PPP1R14C PPP1R1B PPP1R26 PPP1R35-AS1 PPP1R36 PPP1R3C PPP1R3G PPP1R7 PPP1R9B PPP2R2B PPP2R2C
PPP2R5C PPP3CC PPP4R1 PPP6R2 PRAC1 PRAC2 PRAME PRAME-AS PRCD PRDM1 PRDM12 PRDM13 PRDM16 PRDM16-DT PRDM2 PRDM6 PRDM6-AS1 PRDM8 PRDM8-AS1 PREX1 PREX2 PRICKLE1 PRICKLE2 PRKAA2 PRKAB1
PRKAB1-AS1 PRKAG2 PRKAR2A-AS1 PRKCA PRKCB PRKCE PRKCG PRKCH PRKD1 PRKD3 PRKD3-DT PRKG1 PRKG2 PRLR PRMT8 PRNP PROC PROK2 PROKR1 PROM1 PROS1 PROSER1 PROX1 PROX1-AS1 PRPF39
PRPF39-DT PRPH PRPSAP1 PRR15 PRR16 PRR18 PRR23A PRR35 PRR5L PRRT1B PRRT4 PRRX1 PRRX2 PRSS23 PRSS36 PRSS56 PRTG PSAT1 PSD PSD2 PSD3 PSEN2 PSKH2 PSMA1 PSMB9
PSMD13 PSMD6 PSMG2 PSTPIP2 PTCH1 PTCHD1 PTCHD4 PTENP1 PTENP1-AS PTF1A PTGDR PTGER2 PTGER3 PTGER4 PTGFR PTGR1 PTGR3 PTGS1 PTH1R PTH2R PTHLH PTK2 PTK2B PTP4A2 PTPA
PTPDC1 PTPN18 PTPN3 PTPN5 PTPRB PTPRD PTPRD-DT PTPRE PTPRG-AS1 PTPRJ PTPRM PTPRN2 PTPRO PTPRS PTPRT PTPRT-DT PTPRU PTTG1IP PUM2 PURA PVALB PWWP2B PXDC1 PXDNL PXK
PYCARD PYCR2 PYCR3 PYDC1 PYGB PYGO1 PYROXD1 PYY QRFPR QTMAN QTMAN-AS1 R3HCC1 RAB11FIP3 RAB11FIP4 RAB11FIP5 RAB12 RAB23 RAB26 RAB27A RAB31 RAB33B RAB33B-AS1 RAB38 RAB3C RAB40B
RAB6B RAB6D RAB9A RAB9B RAD50 RAD51C RAET1E-AS1 RAET1G RAI1 RAI2 RALB RALGPS2 RALYL RAMP1 RAMP2 RAMP2-AS1 RAMP3 RANBP9 RAP2CP1 RAPGEF4 RAPGEF4-AS1 RAPGEF5 RARA RARB RASA1
RASAL3 RASEF RASGEF1A RASGEF1B RASGRF1 RASGRF2 RASGRP1 RASIP1 RASL10A RASL11A RASSF1 RASSF10 RASSF5 RAVER2 RAX RB1 RB1-DT RBBP6 RBFA RBFOX1 RBFOX3 RBM12B RBM12B-DT RBM15 RBM20
RBM24 RBM28 RBM47 RBMS3 RBP4 RBP7 RBPJL RBX1 RC3H1 RC3H1-DT RCAN1 RCAN2 RCAN2-DT RCC1 RCN1 RCSD1 RDH10 RDXP1 REEP1 RELN RELT REPS2 RERG RESP18 REXO4
RFC1 RFPL2 RFTN1 RFX4 RFX6 RFX7 RFX8 RGL1 RGMA RGS10 RGS11 RGS19 RGS20 RGS22 RGS5 RGS6 RGS7BP RGS9 RHBDL1 RHBDL3 RHCG RHOBTB1 RHOF RHOJ RHOQ
RHOXF1P1 RHOXF1P2 RHPN2 RIC3 RIC3-DT RIIAD1 RIMKLA RIMS1 RIMS4 RIN3 RIOX2 RIPK4 RIPOR1 RIPOR2 RIPPLY2 RIPPLY3 RLIG1 RMDN1 RMP24 RMRP RN7SL160P RN7SL471P RNA5S12 RNA5S13 RNA5SP158
RNA5SP174 RNA5SP175 RNA5SP18 RNA5SP207 RNA5SP21 RNA5SP283 RNA5SP530 RNA5SP532 RND3 RNF111 RNF135 RNF138 RNF145 RNF157-AS1 RNF180 RNF19A RNF19B RNF207 RNF212 RNF216 RNF220 RNFT1 RNFT1-DT RNFT2 RNLS
RNMT RNU1-114P RNU1-151P RNU1-154P RNU1-38P RNU1-5P RNU5F-2P RNU6-1313P RNU6-25P RNU6-416P RNU7-27P RNU7-57P RNVU1-14 RNVU1-15 ROBO1 ROBO2 ROBO3 ROCK1 ROCK2 ROR1 ROR2 RP9P RPGRIP1 RPH3AL RPL15
RPL23AP82 RPL27A RPL7 RPL7AP8 RPRD2 RPRML RPS20 RPS2P29 RPS3 RPS4X RPS4XP16 RPS6KA2 RPUSD2 RRAD RRAS2 RRBP1 RRM2 RRM2B RRN3P1 RRP15 RSAD1 RSAD2 RSPH14 RSPO1 RSPO2
RSPO3 RSPO4 RSRC1 RTL8B RTL8C RTN1 RTN4 RTN4R RTN4RL1 RTN4RL2 RUBCN RUBCNL RUFY4 RUNDC3B RUNX1T1 RUNX2 RUNX3 RUSC2 RWDD1 RXRG RYR3 RYR3-DT S100A10 S100A2 S1PR1
S1PR5 SAAL1 SACK1D SACK1F SAMD11 SAMD13 SAMD14 SAMD4A SAMD5 SANBR SAP130 SARM1 SATB2 SATB2-AS1 SAV1 SAXO5 SAXO6 SCAANT1 SCARA3 SCARA5 SCARF2 SCCPDH SCD5 SCDAL SCGN
SCLY SCMH1 SCMH1-DT SCN4B SCN7A SCN8A SCNN1B SCP2 SCRT1 SCRT2 SCUBE1 SCUBE2 SCUBE3 SDAD1P1 SDC1 SDCBP SDCBP2 SDK1 SDK2 SEC14L1 SEC31B SEC61B SECTM1 SEL1L2 SEMA3B
SEMA3F SEMA4F SEMA6A SEMA6D SEMA7A SEPHS1 SEPTIN10 SEPTIN3 SEPTIN5 SEPTIN8 SEPTIN9-DT SERBP1 SERP1 SERP2 SERPINB6 SERPINE2 SERTAD2 SERTAD4 SESN1 SETD2 SETD9 SEZ6L SFMBT1 SFMBT2 SFRP1
SFRP5 SFTA2 SFTA3 SFTPC SGIP1 SGK1 SGK3 SGMS2 SGPP1 SGPP2 SGSH SH2D4A SH3BP5 SH3GL2 SH3PXD2A SH3RF1 SH3RF3 SHC2 SHE SHH SHISA2 SHISA3 SHISA6 SHISA7 SHISA8
SHISAL2A SHISAL2B SHOX2 SHROOM1 SHROOM3 SIAH2 SIDT1 SIGLEC15 SIK3 SIM1 SIM2 SIRT7 SIX1 SIX2 SIX3 SIX3-AS1 SIX6 SKAP1 SKAP2 SKIC3 SKOR1 SKOR1-AS1 SKOR2 SLAIN1 SLC11A2
SLC12A2 SLC12A2-DT SLC12A5-AS1 SLC13A3 SLC15A1 SLC16A11 SLC16A12 SLC16A14 SLC16A3 SLC16A7 SLC16A9 SLC17A6 SLC18A2 SLC18A2-AS1 SLC18A3 SLC19A3 SLC1A1 SLC1A2 SLC1A2-AS2 SLC1A4 SLC1A6 SLC20A1 SLC22A17 SLC22A23 SLC22A3
SLC22A31 SLC22A4 SLC22A5 SLC24A1 SLC24A4 SLC25A15 SLC25A28 SLC25A48 SLC26A10P SLC26A4 SLC26A5 SLC26A8 SLC27A2 SLC27A6 SLC2A11 SLC2A4 SLC2A4RG SLC2A8 SLC30A2 SLC30A3 SLC30A4 SLC30A8 SLC32A1 SLC34A2 SLC35A3
SLC35C1 SLC35D3 SLC35D4 SLC35F3 SLC35F5 SLC35G1 SLC35G2 SLC37A2 SLC38A2 SLC40A1 SLC44A1 SLC46A1 SLC46A2 SLC46A3 SLC47A1 SLC47A1P1 SLC4A10 SLC4A11 SLC4A4 SLC52A1 SLC5A7 SLC60A1 SLC66A2 SLC66A3 SLC67A1
SLC6A1 SLC6A11 SLC6A12 SLC6A12-AS1 SLC6A2 SLC6A20 SLC6A3 SLC6A4 SLC6A5 SLC6A7 SLC7A10 SLC7A14 SLC7A2 SLC7A4 SLC7A5 SLC7A5P1 SLC7A9 SLC8A1 SLC8A3 SLC9A1 SLC9A2 SLC9A3 SLC9A3-OT1 SLC9A5 SLC9A7
SLC9A7P1 SLC9B2 SLCO3A1 SLCO5A1 SLCO5A1-AS1 SLFN11 SLFN12L SLFN13 SLIT1 SLIT2 SLITRK3 SLX4IP SMAD1 SMAD4 SMAD6 SMAD7 SMAD9 SMAGP SMAP2 SMARCA2 SMARCD3 SMC6 SMG6 SMG7 SMIM32
SMIM43 SMKR1 SMOC2 SMUG1 SMURF2 SNAI2 SNAP25-AS1 SNAP91 SNCAIP SNCB SND1 SNED1 SNHG28 SNHG31 SNHG7 SNORA24B SNORD15A SNORD54 SNRNP25 SNRPF SNRPF-DT SNTB1 SNTG1 SNX24 SNX25
SNX29 SNX31 SNX9 SOAT1 SOBP SOCS2 SOCS2-AS1 SOCS3-DT SOD2 SORBS3 SORCS1 SORCS2 SORCS3 SOS2 SOWAHA SOWAHB SOX1 SOX1-OT SOX14 SOX17 SOX18 SOX21 SOX21-AS1 SOX3 SOX30
SOX6 SOX7 SOX7-AS1 SOX8 SOX9 SOX9-AS1 SP5 SP6 SPA17 SPAG1 SPAG4 SPAG6 SPATA1 SPATA13 SPATA18 SPC25 SPECC1 SPECC1-DT SPEF2 SPEG SPEN SPHK1 SPHKAP SPIN1 SPINK2
SPIRE1 SPMAP2L SPMIP5 SPOCK1 SPOCK3 SPON1 SPON2 SPR SPRING1 SPTAN1 SPTB SPTBN1 SPTBN4 SPTSSB SPX SRCIN1 SRD5A2 SRD5A3-AS1 SRI SRPX SRSF10 SRSF12 SRSF2 SRSF5 SSB
SSBP2 SSPN SSR4P1 SST SSTR1 SSTR2 SSTR4 ST3GAL1 ST3GAL6 ST6GAL2 ST6GALNAC2 ST6GALNAC3 ST8SIA1 ST8SIA2 ST8SIA5 ST8SIA5-DT ST8SIA6 STAC STAC2 STAMBPL1 STAP2 STARD13 STAT1 STAT5A STAU2
STEAP2 STEAP2-AS1 STEAP4 STIM1 STIM1-AS1 STK10 STK11 STK17B STK24 STK3 STK32A STK32B STK32C STK35 STMND1 STOX2 STT3B STUM STX11 STX18 STX18-AS1 STX1A STX6 STX8 STXBP1
STXBP5 STXBP5-AS1 STXBP5L STXBP6 SULF1 SULF2 SUSD4 SUSD5 SV2B SV2C SVEP1 SVIL SVIP SVOP SWAP70 SYBU SYCP2 SYK SYNC SYNCRIP SYNE1 SYNE3-AS1 SYNPR SYPL2 SYT1
SYT10 SYT12 SYT13 SYT14 SYT15 SYT2 SYT6 SYT9 SYTL2 SYTL4 TAC1 TACC1 TACC2 TACO1 TACR1 TADA2B TAF15 TAF1D TAF5LP1 TAFA2 TAFA4 TAL1 TAMALIN TAMM41 TANC1
TANGO2 TAP2 TARBP1 TARID TASOR TBC1D1 TBC1D13 TBC1D2B TBC1D30 TBC1D31 TBC1D9 TBL1XR1 TBPL1 TBR1 TBX1 TBX15 TBX18 TBX2 TBX20 TBX21 TBX3 TBX4 TBX5 TBX5-AS1 TBXT
TCAF1 TCEA2 TCEA3 TCF24 TCF4 TCF7L2 TCHP TCOF1 TDH-AS1 TDRD10 TDRD12 TDRKH TEAD1 TEAD4 TEDC1 TEDC2-AS1 TEFM TEKT2 TENM3 TENM4 TENT4A TENT5A TENT5C-DT TESC TET2
TEX14 TEX30 TEX9 TF TFAM TFAP2A TFAP2B TFAP2C TFAP2D TFAP2E TFAP2E-AS1 TFEB TFPI2 TFR2 TGFA TGFB2 TGFBI TGFBR2 TGFBR3 TGFBR3L TGFBRAP1 TH2LCRR THAP12 THBD THBS2
THBS4 THRB THSD1 THSD7B THUMPD3-AS1 TICAM2 TIFA TIGD2 TIMM22 TINCR TIPARP TIPE3 TIRAP TJAP1 TJP1 TJP2 TLCD3A TLCD4 TLCD4-RWDD3 TLE2 TLE3 TLE4 TLL1 TLX1 TLX1NB
TLX2 TLX3 TM6SF1 TM6SF2 TMC7 TMCC2 TMCC3 TMCO4 TMEFF2 TMEM106C TMEM114 TMEM116 TMEM117 TMEM121 TMEM130 TMEM132C TMEM132E TMEM132E-DT TMEM145 TMEM151B TMEM163 TMEM165 TMEM171 TMEM176A TMEM176B
TMEM178B TMEM181 TMEM200B TMEM215 TMEM221 TMEM229A TMEM229B TMEM233 TMEM255A TMEM26-AS1 TMEM267 TMEM268 TMEM271 TMEM272 TMEM275 TMEM35B TMEM44 TMEM45B TMEM47 TMEM50B TMEM59L TMEM61 TMEM62 TMEM63A TMEM64
TMEM70 TMEM74B TMEM88 TMEM98 TMOD1 TMTC1 TMTC2 TNC TNFAIP3 TNFAIP8 TNFRSF10B TNFRSF11B TNFRSF19 TNFRSF1B TNIK TNKS2 TNKS2-DT TNRC18 TNRC6A TNS2 TNS2-AS1 TOLLIP TOX2 TP53BP2 TP53I11
TP53I13 TP53INP1 TP73 TPD52L1 TPMT TPPP TPPP3 TPRN TPTEP1 TRABD2B TRADD TRAK1 TRAM2 TRAM2-AS1 TRAPPC6B TRBJ2-5 TRBJ2-6 TRBJ2-7 TRH TRHDE TRIB2 TRIB3 TRIL TRIM13 TRIM17
TRIM2 TRIM25 TRIM3 TRIM36 TRIM59 TRIM59-IFT80 TRIM67 TRIM7 TRIM9 TRIO TRMT9B TRPA1 TRPC3 TRPC5 TRPC6 TRPM4 TRPM6 TSC22D1-AS1 TSC22D2 TSC22D3 TSEN15 TSGA10 TSHR TSHZ1 TSLP
TSNARE1 TSPAN11 TSPAN17 TSPAN3 TSPAN31 TSPAN33 TSPAN5 TSPAN9 TSSK6 TTBK1 TTC13 TTC23 TTC28 TTC29 TTC3 TTC39A TTC39B TTC4 TTC6 TTC8 TTK TTLL4 TTLL6 TTLL7 TTLL9
TTPA TTYH3 TUB TUBA1C TUBA4A TUBA8 TUBB6 TUBB8 TUT4 TUT7 TWIST1 TWIST2 TWSG1 TXN TXNDC11 TXNDC16 TXNL4A TYMP U2SURP UAP1L1 UBA6-DT UBASH3B UBE2D4 UBE2DNL UBE2E1
UBE2E2 UBE2E2-DT UBE2E3 UBE2J1 UBE2L6 UBE4B UCP1 UGCG UGT3A1 UIMC1 ULBP1 ULBP2 UMPS UNC5A UNC5C UNC80 UNCX UNKL UPB1 UPF1 UPF3B UPK1B URGCP USH1G USP10
USP12 USP13 USP18 USP20 USP22 USP24 USP3 USP3-AS1 USP4 USP44 USP45 USP7 UTS2B VAMP5 VASH1 VAT1L VAV2 VAV3 VAX1 VAX2 VDR VEGFC VENTX VEPH1 VEZF1
VGLL2 VGLL3 VGLL4 VIM VIPR1 VIPR2 VLDLR-AS1 VPS26A VPS33B VPS33B-DT VPS37D VPS8 VRK2 VSIG2 VSIR VSNL1 VSTM2A VSTM2B VSTM2B-DT VSTM4 VSX1 VWA5B2 VWA8 VWA8-AS1 VWC2
WAPL WDFY3-AS2 WDR12 WDR24 WDR25 WDR31 WDR37 WDR6 WDR72 WDR75 WDR86 WDR86-AS1 WDR91 WHRN WHSC1L2P WIF1 WIPF1 WIPF3 WLS WNK4 WNT1 WNT10A WNT10B WNT11 WNT2
WNT2B WNT3A WNT5A WNT5A-AS1 WNT5B WNT6 WNT7A WNT7B WNT9A WNT9B WRAP73 WRNIP1 WSCD1 WSCD2 WT1 WT1-AS WTIP WWC3 WWTR1 WWTR1-AS1 XPA XPNPEP1 XPOTP1 XXYLT1 YAF2
YAP1 YIF1A YIPF5 YOD1 YPEL1 YTHDC2 Y_RNA Z97200.1 ZAR1 ZAR1L ZBED11 ZBED4 ZBTB1 ZBTB10 ZBTB16 ZBTB18 ZBTB21 ZBTB35 ZBTB37 ZBTB41 ZBTB46 ZBTB7A ZBTB7C ZC2HC1C ZC3H12C
ZC3H14 ZCCHC2 ZDHHC14 ZDHHC2 ZEB1 ZEB1-AS1 ZEB2 ZEB2-AS1 ZFAND4 ZFHX3 ZFHX4 ZFHX4-AS1 ZFP30 ZFP62 ZFP69 ZFPM2 ZFYVE9 ZHX1 ZHX1-C8orf76 ZHX2 ZIC1 ZIC2 ZIC4 ZMIZ1-AS1 ZMYND11
ZMYND15 ZNF239 ZNF252P ZNF32 ZNF321P ZNF334 ZNF337-AS1 ZNF341 ZNF343 ZNF346 ZNF365 ZNF385B ZNF385D ZNF391 ZNF395 ZNF407-AS1 ZNF436 ZNF436-AS1 ZNF467 ZNF490 ZNF503 ZNF503-AS2 ZNF514 ZNF516 ZNF516-AS1
ZNF516-DT ZNF518B ZNF525 ZNF536 ZNF540 ZNF571 ZNF574 ZNF577 ZNF592 ZNF638 ZNF649-AS1 ZNF664 ZNF688 ZNF704 ZNF706 ZNF709 ZNF740 ZNF781 ZNF800 ZNF804A ZNF804B ZNF816 ZNF816-ZNF321P ZNF818P ZNF827
ZNF852 ZNF891 ZNF892 ZSCAN26 ZSCAN9 ZSWIM7 ZYX
